Schwann cell, Embryo
Mus musculus, CellMarker 2.0

Cell Ontology: CL:0002573
Papers: Insights into olfactory ensheathing cell development from a laser-microdissection and transcriptome-profiling approach. Glia 2020 (PMID 32857879)
Tissue: Embryo
Condition: normal

Marker genes (1):
- Sox10 (SRY (sex determining region Y)-box 10): experiment (PMID 32857879)
